GO term: positive regulation of nuclear-transcribed mRNA catabolic process, deadenylation-dependent decay
Species: Sus scrofa
Database: Gene Ontology annotations
Description: Any process that activates or increases the frequency, rate or extent of nuclear-transcribed mRNA catabolic process, deadenylation-dependent decay.
Identifier: GO:1900153
Synonyms: positive regulation of deadenylation-dependent mRNA decay; positive regulation of mRNA breakdown, deadenylation-dependent decay; positive regulation of mRNA catabolic process, deadenylation-dependent; positive regulation of mRNA catabolic process, deadenylylation-dependent; positive regulation of mRNA catabolism, deadenylation-dependent; positive regulation of mRNA catabolism, deadenylylation-dependent
Parent terms: is a positive regulation of mRNA catabolic process; is a regulation of nuclear-transcribed mRNA catabolic process, deadenylation-dependent decay
Regulates: positively regulates nuclear-transcribed mRNA catabolic process, deadenylation-dependent decay
Aspect: biological process
Evidence codes: IEA electronic annotation

Genes annotated directly: involved in, IEA (8):
CNOT1, CPEB3, HELZ, TNRC6B, TNRC6C, ZFP36, ZFP36L1, ZFP36L2
